Organism: Mus musculus
Source: Enrichr library ESCAPE
Set type: gene sets from embryonic stem cell studies: binding targets, perturbation responses, interactions and screen hits
Resource: http://www.maayanlab.net/ESCAPE/

Genes (198):
Actl6a Actr3 Afdn Ahnak Akap8 Ankrd17 Anxa2 Ap2m1 Aplp2 Arid1a Arid3b Ash2l Atp1a1 Atxn10 Bptf Brd3 Brd4 Bzw2 Calu Cct2 Cct3 Cct4 Cct5 Cct7 Cdc73
Cdk3 Chd4 Ckap5 Cmas Cnn2 Cnn3 Cnot1 Col18a1 Copb1 Cpsf1 Cpsf2 Cpsf6 Csnk2a1 Ctbp2 Ctnnb1 Cul4b Dbt Ddx4 Ddx47 Dnaja1 Dnaja2 Dnajc13 Dpf2 Dync1h1 Eef2
Ehd4 Elavl1 Esrrb Esrrg Etf1 Fen1 Flna Flnb Frg1 Fubp3 Gatad2a Gatad2b Gcn1 Gfap Gigyf2 Gli2 Gnb1 Gtf2e1 Gtf2i H1f2 Hadha Hcfc1 Hdac1 Hdgf Hells
Helz Hk2 Hnrnpl Hnrnpu Hspd1-ps3 Hspg2 Idh3b Idh3g Ilf3 Ilk Jmjd1c Kdm1a Kif11 Kif4 L1td1 Lama1 Lamb1 Lamc1 Leo1 Lims1 Lrif1 Lrrc40 Lrrc47 Matr3 Mbd3
Mcm5 Mdc1 Mfap1b Mllt10 Msh2 Msh6 Mta2 Mta3 Naca Nacc1 Ncor2 Nedd4 Nid2 Nono Numa1 Nup93 Ogt Orc2 Otx2 P4ha1 Paf1 Pak4 Parp1 Pbrm1 Pcbp2
Phf3 Plk1 Ppp1ca Ppp1cb Ppp1cc Ppp1r10 Prpf4b Prrc2b Pspc1 Ptbp2 Rad21 Rai14 Rbbp5 Rbbp7 Rbm17 Rcor2 Rfc4 Rfc5 Rnf2 Rpa1 Rpn1 Rpn2 Rtn4 Sall1 Sall4
Sap30bp Scaf8 Tdh Septin2 Serpinh1 Sf3a2 Sf3a3 Sap130 Shoc2 Sirt6 Slc19a1 Smarca2 Smarca4 Smarca5 Smarcb1 Smarcc1 Smarcc2 Smarce1 Smchd1 Snd1 Srp68 Ssrp1 Suds3 Supt16 Sympk
Taf1 Taok1 Tbp Tcerg1 Tcof1 Tcp1 Tet1 Tfap2a Tmpo Top2b Tox2 Tox4 Tpr Trp53bp1 Tut4 Ubap2l Upf1 Vrk1 Wapl Wars1 Wdr33 Wdr5 Zmym2

Gene list: Protein POU5F1-22083510
Study: PMID:22083510
